regulation of transcription from RNA polymerase II promoter in response to stress
Mus musculus, miEAA, miRPathDB GO Biological process mature

microRNAs (2):
- mmu-miR-509-5p
- mmu-miR-713
